# PMC10319845-mmc5.xlsx-231 siE siRA siRB down-siEZH2 Down

Organism: Homo sapiens
Source: Enrichr library Rummagene signatures
Set type: gene sets mined from supplementary tables of open-access papers
Resource: https://rummagene.com/

Labelled down (1759):
LPXN, SSBP1, ZNF473, G6PC3, RPL35A, MCM10, BCLAF1, FKBP9, RUNX1, CD164, KMT5B, IPO4, RPE, KHSRP, LARP4, VWDE, WDR25, UBR4, MRPS35, DNAJA3, H3C14, SINHCAF, ZNG1F, SLFN13, TMEM186,
GPRC5A, LRBA, YLPM1, PDZD8, SLC1A4, CA2, ZNF638, ZDHHC21, PPP1R9A, EPB41L5, NAA25, SPEN, PAICS, NISCH, PMS1, RNASEK, SNRNP27, MRPS15, RRM2, M6PR, GULP1, TTLL5, ECE2, ZNF585B, NAXD,
DSTYK, KLHL24, ZC3H12C, CLTC, ARL14, FTO, CHML, ASXL1, CAMTA1, NFE2L1, DUSP2, ABCF2, RELT, CHAF1B, TMEM38B, TGDS, ORMDL1, ACTBL2, RNF144B, BEX1, MTG2, CCDC6, LUZP1, WDR77, DOHH,
HHEX, SPG21, PHLPP1, ARID2, IQCC, MTFR1, DDX6, NOP58, SUPT6H, SENP6, RPS27, ELK1, AQR, CBX2, PCNP, SMARCC1, H2AZ1, PITHD1, SYNE2, SF1, GCFC2, RCL1, SIMC1, LGALSL, TRIM16,
MCM4, ZNF322, TTPAL, TK2, UBE2NL, TMEM260, ZNF644, HNRNPH3, NOP53, DDHD1, UPP1, CAMSAP3, INTS14, TICRR, ZBTB44, DDI2, SPATA2, CCNG2, TPRKB, IMMP1L, SMG8, TESK2, MED26, MARVELD2, BEND3,
HNRNPDL, STIP1, DCAF10, GOLGB1, AKTIP, ALKBH6, ECT2, PSME3IP1, DPH3, PALS1, HKDC1, DDX31, ST6GALNAC5, PREPL, ZBED6, ICOSLG, PDPR, PEA15, EIF4B, H3C15, LONP1, SERPINB2, H2AC7, DIO2, SPINT1,
AK6, RAB33B, MYORG, PDCD10, MDN1, SLBP, SRP19, HEMK2, RTKN, DPH2, CHFR, TBC1D30, KLHL21, USP13, INIP, SELENOI, NUAK2, MAP7D3, OVOL2, RBMX, NR2C2AP, MORN4, WDR73, KIF18A, IQANK1,
MTUS1, LRPPRC, ARID3B, FANCB, RASSF1, CTR9, NCAPD2, PRSS3, TOLLIP, ZNF852, PISD, ABLIM1, LLGL2, XK, REPS2, PIP5K1C, FGD4, PTCD3, CXADR, RPS5, TDG, TEAD4, HAUS6, TIMM23B, DESI1,
DUSP6, DCAF17, RPP30, MED12L, PBX2, TRUB2, NF2, HUWE1, USP7, UBFD1, MAP3K14, COPS4, LANCL2, CBLB, JADE3, YJU2, MCOLN2, TENT4A, MED7, HOOK1, NUP210, DARS2, STK38, XPO5, SLC25A32,
RPS6KA1, NCAPH, GIGYF1, TRIM16L, PLEKHA8P1, SLC3A2, GSE1, DDX47, PELI2, H4C2, PEX5, SLFN11, ZNG1B, SLC12A8, RPL21, PGD, SAT2, MIEF1, HNRNPL, ISCA1, CDH2, CHAF1A, PPA2, COPS8, RIPK1,
TIMM13, SS18L2, HERC2, HEATR1, VMA12, ZNF286B, NUTF2, MBTPS2, RFC3, RNASEH2B, HSD17B12, NOL10, RRAD, LPAR1, HES1, SCO1, PTPRK, JTB, TGIF1, UTP15, F11R, UBE4B, STARD7, TPTEP2-CSNK1E, BCAS2,
SMG7, H2BC1, CHMP3, AMER1, ANKRD10, ANKRD11, ARRDC3, AKAP11, PIK3C2A, CANT1, METTL2B, SVIP, SNX30, PRRG2, UGDH, ARIH1, NFYB, KDM7A, TMEM201, ZNF836, MRM3, RCHY1, ZNF780B, ABL2, SERBP1,
DDX1, UBE2D3, TNPO2, LETMD1, ZBED4, PATJ, COA7, ZNF260, RCN2, PRMT5, AIFM2, DNA2, BRAP, TXN, GFER, UBE3A, ZNF708, TRA2A, RALGAPA2, TGS1, LYN, CCDC43, WDR76, CCNT1, EGR1,
RMC1, NRARP, RPS3A, FBXL13, PRKAA2, GOSR2, NUP133, GINM1, NUP42, RBM12B, PRPS1, FMN1, DYNLL2, HAUS1, PTOV1, DDX10, ARHGEF5, STMN1, FOXO3, GTPBP1, METTL15, ZNF3, BICC1, AP5B1, SETD2,
HDAC3, ARHGAP29, E2F8, EED, TRIP12, METTL16, CHCHD3, B3GNT3, TXNL4B, SLC25A15, TXNL1, LSM12, SHOC1, UPF2, BIRC5, RABGGTB, ZDHHC13, SNRNP48, E2F5, SRSF3, HPSE, RRP12, CDH1, ATXN2, ENTPD6,
SLC25A26, IRS1, ACP1, EXTL2, HSPA13, MBTD1, YTHDF1, PPM1G, ZNF333, PSIP1, CLASP2, RAB8A, FANCA, DNAJC16, FAM169A, PALB2, RAD54L2, EFTUD2, STIL, ESF1, PTPRR, RFXANK, PPP4C, ORC6, DUT,
ACOXL, ZC3H18, ABTB2, NLRP2, TSPAN3, AKT1S1, TMEM268, CERS6, KIAA1671, DNAJB4, DPY19L3, WDR75, REXO4, CWF19L1, EIF3E, MFSD2A, CEP97, GPD2, MTBP, USP1, ACER3, YY1AP1, ELOC, F2R, RRP1,
GRB7, HELQ, RPS23, DDX52, ZZZ3, CRIM1, CARNMT1, ZC3H12A, CEP41, PACS2, LNX2, MRPL42, SMC1A, ITPRIPL2, PRKDC, EID2, ESRP2, GHITM, KAT6A, UFM1, PCF11, DENND1B, HDAC2, IL12A, ADNP2,
ZNF346, CNOT7, SMCR8, MXD1, KRR1, TMA16, LPAR2, PINX1, TEX10, PLPBP, BOD1L1, MAP3K9, KLHL5, OXR1, ODR4, RHOV, NOAZFP, SAMD12, TYMS, MMS22L, RPL15, DHCR24, ZFP30, AHCY, ZBTB39,
DMXL1, MBOAT7, SOWAHB, CFAP20, CHD1L, TUT4, ASCC3, RSBN1, ZNF250, H2BC18, H4C4, MCMBP, ZNF629, RAB9A, GID4, LPL, ARAP2, PSEN1, PRRG1, MKKS, CNOT4, SLIRP, DHX34, CENPV, GCLC,
FKRP, NEDD8, POLB, RABEP1, ANKS1A, CSNK1E, ZNF45, TBC1D15, ZFP62, ZNF180, MLF1, TBC1D12, MSH2, LEF1, YTHDF2, E2F1, KATNB1, H4C5, AIMP1, MTREX, TAF1A, RPS6, ZNF12, FBXO21, QTMAN,
RNF103-CHMP3, AAGAB, MTERF1, SDAD1, TFPT, UBP1, EIF3A, PRPF38A, PTBP2, BAG4, ZNF780A, COBLL1, RPA2, NLRP7, TYW3, IPO5, UTP14A, ABRACL, MSL2, NEU1, NUP153, AARSD1, H4C13, MRPS9, TMEM39A,
MTRF1L, LSM11, CSRP2, BRD7, PLAGL2, MRPS16, ANKHD1-EIF4EBP3, HNRNPA1L3, PDAP1, OTUD6B, ZMYM4, SEC11C, ZKSCAN5, ELP2, PDE10A, ATXN1L, GDE1, EPM2AIP1, METTL5, ZNF880, TRIO, ATM, ZDHHC9, GABARAPL1, GTPBP8,
ID3, PAIP2B, SLC25A13, SLC35A2, PCID2, AIF1L, TRAF7, LAMP3, PLS1, NARS2, MED30, NT5C2, SRCAP, SRXN1, TSPAN13, RBM28, PHF8, ZNF266, HMGCS1, RPL34, MST1R, ATAD5, MRPL44, GLRX5, KHDC1,
SPPL3, SNRPF, COX19, NEDD4L, ATP6V1C1, LEPROTL1, TRIT1, MICOS13, ZNF561, RBBP6, GET4, H4C6, METAP1, SRSF1, GON4L, AP2S1, BSDC1, CENPN, CYB5R5, NSMF, MTIF2, TFDP2, MECP2, DIPK2A, HEATR3,
TERF1, VPS26A, PRRC2C, NR2C2, ZNF136, VDAC2, DNTTIP2, SNU13, SP6, TPRA1, LARP1B, DSEL, XPO6, SUPV3L1, PTS, POLR2B, AGK, INTS9, TMF1, BCL2L13, DHX37, PRPF4, PPHLN1, ZNF718, OLA1,
RTCB, SMIM15, ZNF841, PRKCZ, ZNF639, PHF3, GIGYF2, GATC, IFT52, SEL1L3, CYCS, SLC5A6, PSPC1, ATXN7L1, H2AC4, RBM19, TFB2M, RSKR, SPCS3, SEC23IP, RRS1, SUZ12, PARD6B, TSPAN12, POLR3F,
CCT6A, RPSA2, CDKN1A, ZBTB6, COX15, MTMR1, NF1, IL23A, NT5DC3, LETM1, ARHGAP11A, KAT7, ZNF281, SLC46A1, WNT3, ZNF354B, MRPL47, MOAP1, RBM38, TNFSF18, ZFAND2A, ZNG1A, ALG2, PELP1, DNAJB2,
SAR1B, FDPS, NCAPD3, ZNHIT3, DNAJC25-GNG10, KLHL11, TXNDC16, TRMT11, NADK2, RFC2, CBLL2, MASTL, AMD1, TNRC6A, SURF2, RFK, SFMBT1, TRRAP, TRAP1, PRKAR1B, CPT1A, ILF3, NARS1, ANKRD46, DCAF1,
RPS25, PPRC1, GTF2H1, ZNF562, PFKM, RBM18, PTPN11, ZNF770, WDR81, NUP214, CDC5L, BTF3L4, BRPF1, MAU2, GPR87, H4C16, MRRF, PPP1R11, RRN3P2, TRIM68, PIK3C3, OSBP, NEDD1, PABPN1, OARD1,
KLHL18, H4C11, DDTL, STARD10, UPF1, MYSM1, USP49, MRPS25, EEF1G, UQCC1, EEIG2, FUBP3, MCM8, RPS3, CYRIB, MAP7, CBX3, CHMP4C, ANKRD17, TMEM184A, PCBD2, E2F3, LSR, PYURF, PLCB4,
UNC45A, ZNF117, RMND5B, CNOT6, PRKACA, FHDC1, SLC43A2, CHN1, DEPDC1B, CDK7, USP39, SACS, SHQ1, KIF23, EIF3M, TP53, ASB7, TPD52, MRM1, NOL8, NSA2, TMEM81, EXO1, VDAC1, VAC14,
ZCCHC4, TIGD2, TPP2, TIMM17A, GPAM, NCOA7, H4C12, CIP2A, RBM25, MPZL3, TMEM182, DERL2, OCRL, MYL12B, AMMECR1, UPF3B, ALDH16A1, WWP2, MTFP1, NFXL1, PPT1, ARFGAP1, ERH, HMGXB3, MRPL49,
CIAO2A, SYBU, CFAP298, ARHGEF28, ZKSCAN7, TIMM9, BLOC1S2, NUP160, PSMD1, PRSS1, FTH1, SRSF5, NAT9, LPP, NOP2, DAZAP2, TRIM27, ETS2, RNF121, MGA, ZNG1E, FBXO9, UTP18, SH3BGRL2, TPD52L1,
GFM1, RPL9, TLE1, RBM39, NKX3-1, PDP2, H4C14, SYDE1, UBL7, RPL23A, SCMH1, ABRAXAS2, EIF4G2, GINS3, KDM6B, ARV1, ERBIN, ENTR1, VWA8, CLSPN, METTL2A, SAP130, ZNF585A, KIAA0753, ETNK1,
ELF1, CDS1, MYH10, MDH2, RBM33, FBXL20, PTHLH, CDK8, RNF185, FERMT1, FHIP1A, UCP2, LRRC1, STK4, CNOT9, KDM4A, ARHGEF16, EPG5, ANKHD1, CNST, INAVA, ZNF324B, H4C9, CD2BP2, SDE2,
LTO1, TXLNA, PPP4R1, PHTF2, MCCC2, BTG3, ZFAND1, INPP5K, TM9SF3, PSMD12, ZNF90, PRMT1, PRSS2, POLR3K, SETD5, PDE12, MRPS30, UBE2D2, NUDT3, HNRNPA1, TMC5, SLC25A19, HNRNPA1L2, POLR3H, MAF1,
ZKSCAN8, RPLP0, TTC17, CASP2, HELZ, EXPH5, SCML2, ZDHHC6, FERMT2, UBL3, GPN3, CISD1, USP53, ATP6V0A2, MRPL45, NAPB, CDC45, NUS1, HMGB2, ZNHIT6, IFRD1, XRN2, LDHB, CREG1, POLR2D,
CARHSP1, SNRPB2, SLC35H1, ALKBH8, SHROOM3, BRMS1L, ABCF2-H2BK1, RBM15, THEM6, FAM216A, TSC22D2, MOCOS, SMC3, RGS16, ZBTB14, PAIP2, BAZ1B, TNPO3, MAPKAPK5, ZNF324, LIPG, OSGIN1, BTRC, PFKFB2, MTHFS,
OBI1, TUBE1, PTPN3, UROS, ZNF445, DNAJC25, MCPH1, CUTA, CDC26, DGUOK, MRFAP1L1, SEPHS2, AKT2, SLC25A25, FLCN, HIVEP2, PHKA1, DDX46, MEF2D, LIAS, PPP6C, ARHGAP42, ALDH18A1, H4C1, DDN,
CA5B, EIF2B2, CXCL1, TRAF2, LSM3, PSMD5, TCTN3, SP140L, NIFK, EMD, RPL17, GLCCI1, ZNF451, DUSP11, SLC45A3, SMYD5, RNMT, AP3M1, GCDH, DDB1, ARHGAP32, RPL24, RNF169, MIS12, KPNA3,
RADX, RBM17, XRCC3, EPCAM, CCNL1, URM1, CUL5, DLC1, ACBD7, ZNF267, PTPDC1, NATD1, RPL13A, NCBP1, MCUR1, RC3H2, SPRING1, TRNT1, MCM6, OSBPL2, KIF21A, ATG2B, MRFAP1, ARHGEF18, TIMM23,
EIF2AK4, ICAM1, MED10, SMN2, ZNF670, GEMIN5, ZDHHC17, TFCP2L1, GPR63, ACAD8, LCOR, TRAF4, NDC1, KCTD1, SLC16A1, MGST1, ATF3, POLR2A, RIOK3, AIMP2, OGA, SGTA, VIPAS39, VAMP2, PWP2,
SLC29A2, CUL4A, CHM, SLC25A44, SCARB1, CEP83, PM20D2, CTNNA1, FASTKD3, CILK1, UST, DDIT3, MRPL39, SRSF2, MYCBP2, CYP1A1, TMED9, PPCDC, SLC7A6, ZNF716, ZNF664, IBA57, MLLT6, POLR1D, RCOR1,
DNAH14, MAFK, ZC3H8, SNRPG, ARB2A, CTDSPL2, SEC23A, TAF4B, JPH1, ZMAT2, TFCP2, NUP98, CCNG1, ADGRA3, BRD4, MIX23, FADS1, NAP1L1, METTL15P1, ZBTB21, CIPC, PDCD2L, WDR20, ZFYVE26, TRAK1,
PRPF40A, RPS13, RAB11FIP4, AKAP10, DHX15, RAB8B, USP38, CDC40, STOX1, ZDHHC23, ZNF726, PTDSS2, RRAGB, PUS3, ELOVL7, ZNF732, THADA, IFNLR1, SNRPGP15, RNPS1, KCTD7, WDR46, NKAPD1, GRPEL2, ZNF48,
CASP5, CDCA7, IL6, RCBTB1, POLE3, TIMM10B, RPL27A, ESCO1, PPM1D, MRPS2, UCHL5, BCL7A, ZNF608, TCERG1, MUSK, COX7A2L, SND1, TRMT10C, MYL12A, IRF6, UTP20, CLNS1A, CXCL16, FAM13B, MKI67,
PLA2G4A, STYK1, DHPS, CBX1, CREBZF, SLC25A38, FAM89B, GADD45A, TMEM25, RPL7, SMPDL3B, RNF43, SREK1IP1, POLR2C, SIRAL2, TRIM39, THUMPD1, LARS2, CDC6, RHPN1, BRF2, TBC1D20, UTP11, TIMM44, UBE4A,
ALS2, CCT3, NIPA2, AHCTF1, RAE1, TNK1, H4C15, BMS1, RANGRF, CEBPZ, ZNF728, FBXO34, LRRC8D, EARS2, PRPF38B, HS3ST3A1, PABIR1, ZFYVE27, RNASEH2C, PSMA7, TRIM29, PDIK1L, HNRNPA2B1, EP400, PSMD8,
TMED8, KHDC4, TMEM156, ZNF286A, SF3A3, RBM26, DNER, CXCL3, GPSM3, GARIN5A, CLDN1, MRPL20, PTAR1, PAXBP1, SNX8, RRN3, TFAM, UBAP2L, DNAJC11, WDR4, PSMC1, CEP152, BDNF, ZNF274, GOLT1B,
STK35, GNL2, TMEM167A, SETD1A, ITPKC, SP140, CNN2, HTR1D, CSE1L, RBM15B, MITF, NLE1, CWC22, MOB1A, ING3, TUBGCP3, GNL3, LUC7L3, COL12A1, WDR45B, NCBP2L, TMEM126B, TIFA, EDRF1, CHCHD7,
HASPIN, PSMA5, FBXW2, DYRK1A, CNOT1, PLEKHA8, TIPIN, TASOR2, PFAS, TRMT1, PRPF3, PRR13, TRIM33, MISP, SNAPC1, SCAF4, PLD6, NDFIP2, TMCC1, KCNK1, RNF114, ASNSD1, CHKA, PKP2, LAMC2,
PAXIP1, SEC22B, ATAD2, SNRPD1, GPT2, EZH2, SAAL1, SOAT1, LMNB1, AHSA1, SACK1B, BRCA2, RDH13, YTHDC1, SMN1, ATE1, H2AC8, WBP2, SMG6, MAP3K2, METAP2, GLS2, POLR1H, BAG1, CYB5D1,
TASP1, RPL22, CENPO, KATNBL1, ATP6V0B, ECPAS, RMP64, C2CD3, GUF1, ZNG1C, FOXM1, COA6, ECHDC1, SLC9A8, ATG13, CR2, PRKAB1, POMP, UTP14C, AADAT, LMO7, ANKEF1, PHF6, DHX36, CDK20,
CCDC186, LDLRAD3, RPL22L1, RBBP9, NCBP2, SYS1, ADGRF1, AARS1, RNF44, AP2M1, FAM241B, RPEL1, SSB, PTGES2, GPATCH4, PACRGL, SRSF7, RARA, OXCT1, KRT18, RHEB, AUNIP, EIF2S1, BLTP3A, TAF2,
PSENEN, ZNF420, MAX, CDC42, RAPGEF6, TAF11, SLC27A2, ZRANB1, SRSF11, POGK, ATF5, RANBP2, OXSR1, DDX28, SRPK1, RBM22, TOX, NEU3, UVRAG, TTLL4, SRSF6, CLUH, NOL9, NME7, SLC7A11,
ZNF384, UBAP2, HPS4, GSTP1, SMG5, FLAD1, RDH11, TMEM45A, NBDY, SLC1A3, PEF1, KIAA0040, ERG28, DHX35, H4C8, LIMCH1, GDF15, DPH3P1, YWHAQ, PPM1K, DNAJC17, RAP1GAP2, RPS6KA5, UBE2N, MNS1,
MRPS17, ZNF652, PSMC5, TBC1D24, TRAPPC2, IL1A, PNO1, ZNF263, PSME4, RPUSD4, ASNS, GAS2L3, PPIP5K2, CACYBP, DMBT1, GTPBP3, EYA4, GOT1, SCLY, NCKAP5L, SON, RPA3, GPKOW, SSX2IP, BEX2,
FEM1A, SLC22A5, ZDBF2, E2F2, TMEM45B, ALDH1A3, MROH1, CXCL2, DDX19A, F2RL2, PPP2R2D, DUS4L, DMKN, FDFT1, QTRT2, SEC24A, BRIX1, DMAC1, H2BC5, EAF1, CHCHD2, MED4, TRMT13, OSGIN2, PICK1,
GSR, RBAK, NUDT14, R3HCC1L, ALKBH5, RAPGEF2, MRPL35, EYA3, CDC25A, NUAK1, MTPAP, SMIM7, TRIM35, RINT1, TTC21B, ZSCAN25, TMEM150A, ZSCAN12, KHDC1L, COQ8A, NAXE, ZNF490, WTAP, PIP4K2C, CNBP,
PCK2, RBM27, PEG10, DERL1, RPS29, CNNM3, CBLL1, MRPL13, MB21D2, EPB41, RPL23, ALG3, NPAT, TXLNG, NASP, BUD23, PTGES3L-AARSD1, INKA2, PACC1, LTN1, CLP1, ARL8B, XPNPEP3, NT5C3A, UQCC3,
MSH6, CUL4B, CDC42SE2, HELLS, SUPT16H, ABI2, IRF5, ALG8, PPM1L, KARS1, STRAP, FASTKD5, ADAT2, KDM2A, TULP4, TMEM248, PDRG1, NSMCE3, RFT1, FAM168B, COMMD9, SLC26A7, CSRNP1, RMND5A, SLC45A4,
PIGY, SEPSECS, MTOR, HIRA, TLCD4, GLRX3, LGALS8, INTS15, LARP1, NOP56, PARN, SLC19A2, ZNF740, VMA21, SDHD, IMP4, FAM117A, SDR42E1, VDAC3, EIF4A1, MEX3C, HNRNPU, GATAD2B, PPARD, NME1,
VCL, ZNF142, YARS2, PXMP2, SH2D5, HCFC1, USP36, PNPT1, TMEM168, ARPC5L, PRSS3P2, TNFRSF21, AP1G2, PPP4R3B, VPS13A, GADD45B, DDT, ZCCHC14, SMIM13, ARPC1A, SLC25A24, KPNA6, NAA15, RIF1, NECAP1,
FANCM, MRPL19, CENPA, SDHC, PSMG1, PSMA3, FJX1, FAM241A, GUCD1, PDK3, DPM2, POLE, POC5, WARS2, FBXO25, FAM117B, COQ7, TMX2, IMPDH2, RPAP2, NDUFB3, WDR74, ATP6V1A, NUP54, PDCD11,
ABCA5, ZC3H15, EPPK1, ARIH2, MRPL30, GABARAPL3, EIF4EBP2, ASB13, H2BC13, TSC1, IMPA1, TENT4B, RAVER2, PTPN1, SLC25A17, RB1CC1, VIRMA, RBIS, ZNF595, ALMS1, CHEK1, LIMK2, WAC, LANCL1, MED9,
NR1D2, IDH3A, KLF12, FEM1C, DENND4B, UTP3, SLC20A2, RPLP0P6, NMT2, KANSL3, CHCHD2P9, RIT1, BCL2L2, AXIN1, GTF3C2, THOC5, TSPYL2, RAB5IF, ADGRV1, QSER1, FBXO41, RPSA, ZC3H13, KCTD10, SNX24,
SIK3, TUFT1, PQBP1, LRRC8B, EXOSC2, FST, RBMS2, HSPA4, NDUFAF4, L2HGDH, SOCS4, NDUFA3, PDS5A, MALT1, ZC3H7A, NXPE3, AGO3, TMPPE, KIF2C, AVPI1, EEF1E1, TRIM37, GMPS, IRS2, CNOT3,
EAPP, RABGAP1, PPIE, EPAS1, API5, H4C3, ATP6V0C, IFT20, SKA3, INTS10, RAB3IP, TAF1D, TOMM70, NAF1, CAPZA2, BLM, POMK, PMM2, SELENOT, FZD5, DCLRE1C, POLR1G, DDA1, SURF6, ARID5A,
MTRR, TAF8, DDX55, LOXL3, SF3B4, BBS5, BIRC6, GFPT1, EXOSC8, NLK, ENY2, CHORDC1, H3C13, ADNP, RALA, SLU7, SLC39A8, RSRC1, ZCCHC10, ZNF507, CCNE1, CLPB, SIK1, RRM1, TGIF2,
HSPE1, POLD3, SAP18, IP6K1, CASP4, FBXW11, SOX9, NCDN, SPECC1L

Study: PMC10319845
